# SPI1 (Spi-1 proto-oncogene) (part 7 of 15)

Organism: Homo sapiens
Source: GTRD 20.06
Method: at least one ChIP-seq meta-cluster of the factor in the promoter, -1000 to +100 bp from the transcription start site

Bound genes, continued:
ENSG00000254706, ENSG00000254708, ENSG00000254727, ENSG00000254732, ENSG00000254735, ENSG00000254749, ENSG00000254755, ENSG00000254760, ENSG00000254762, ENSG00000254779, ENSG00000254780, ENSG00000254786, ENSG00000254789, ENSG00000254791, ENSG00000254811, ENSG00000254819, ENSG00000254829, ENSG00000254842, ENSG00000254854, ENSG00000254855, ENSG00000254860, ENSG00000254879, ENSG00000254883, ENSG00000254887, ENSG00000254890,
ENSG00000254892, ENSG00000254893, ENSG00000254894, ENSG00000254897, ENSG00000254906, ENSG00000254909, ENSG00000254924, ENSG00000254929, ENSG00000254941, ENSG00000254949, ENSG00000254957, ENSG00000254973, ENSG00000254974, ENSG00000254976, ENSG00000254979, ENSG00000254987, ENSG00000254988, ENSG00000255001, ENSG00000255003, ENSG00000255010, ENSG00000255016, ENSG00000255027, ENSG00000255045, ENSG00000255050, ENSG00000255051,
ENSG00000255054, ENSG00000255057, ENSG00000255065, ENSG00000255073, ENSG00000255085, ENSG00000255088, ENSG00000255091, ENSG00000255093, ENSG00000255094, ENSG00000255104, ENSG00000255105, ENSG00000255121, ENSG00000255122, ENSG00000255136, ENSG00000255139, ENSG00000255144, ENSG00000255145, ENSG00000255146, ENSG00000255149, ENSG00000255155, ENSG00000255159, ENSG00000255182, ENSG00000255188, ENSG00000255190, ENSG00000255198,
ENSG00000255200, ENSG00000255210, ENSG00000255213, ENSG00000255214, ENSG00000255215, ENSG00000255220, ENSG00000255221, ENSG00000255230, ENSG00000255232, ENSG00000255234, ENSG00000255236, ENSG00000255254, ENSG00000255267, ENSG00000255270, ENSG00000255276, ENSG00000255280, ENSG00000255286, ENSG00000255291, ENSG00000255292, ENSG00000255296, ENSG00000255299, ENSG00000255300, ENSG00000255311, ENSG00000255313, ENSG00000255326,
ENSG00000255329, ENSG00000255330, ENSG00000255331, ENSG00000255338, ENSG00000255339, ENSG00000255342, ENSG00000255354, ENSG00000255358, ENSG00000255364, ENSG00000255365, ENSG00000255390, ENSG00000255396, ENSG00000255397, ENSG00000255400, ENSG00000255401, ENSG00000255403, ENSG00000255422, ENSG00000255427, ENSG00000255432, ENSG00000255439, ENSG00000255442, ENSG00000255443, ENSG00000255445, ENSG00000255448, ENSG00000255463,
ENSG00000255465, ENSG00000255469, ENSG00000255485, ENSG00000255502, ENSG00000255505, ENSG00000255507, ENSG00000255508, ENSG00000255513, ENSG00000255515, ENSG00000255517, ENSG00000255518, ENSG00000255519, ENSG00000255530, ENSG00000255533, ENSG00000255539, ENSG00000255543, ENSG00000255546, ENSG00000255547, ENSG00000255552, ENSG00000255568, ENSG00000255581, ENSG00000255606, ENSG00000255627, ENSG00000255639, ENSG00000255641,
ENSG00000255663, ENSG00000255664, ENSG00000255666, ENSG00000255669, ENSG00000255672, ENSG00000255700, ENSG00000255703, ENSG00000255704, ENSG00000255710, ENSG00000255714, ENSG00000255727, ENSG00000255730, ENSG00000255760, ENSG00000255786, ENSG00000255790, ENSG00000255807, ENSG00000255819, ENSG00000255835, ENSG00000255838, ENSG00000255864, ENSG00000255872, ENSG00000255885, ENSG00000255892, ENSG00000255899, ENSG00000255900,
ENSG00000255909, ENSG00000255910, ENSG00000255916, ENSG00000255919, ENSG00000255921, ENSG00000255949, ENSG00000255951, ENSG00000255958, ENSG00000255966, ENSG00000255968, ENSG00000255977, ENSG00000255983, ENSG00000255992, ENSG00000256004, ENSG00000256007, ENSG00000256028, ENSG00000256030, ENSG00000256035, ENSG00000256073, ENSG00000256077, ENSG00000256081, ENSG00000256083, ENSG00000256098, ENSG00000256100, ENSG00000256125,
ENSG00000256128, ENSG00000256148, ENSG00000256151, ENSG00000256155, ENSG00000256164, ENSG00000256171, ENSG00000256176, ENSG00000256181, ENSG00000256196, ENSG00000256206, ENSG00000256209, ENSG00000256210, ENSG00000256221, ENSG00000256237, ENSG00000256248, ENSG00000256262, ENSG00000256276, ENSG00000256280, ENSG00000256282, ENSG00000256283, ENSG00000256287, ENSG00000256292, ENSG00000256311, ENSG00000256343, ENSG00000256347,
ENSG00000256349, ENSG00000256350, ENSG00000256353, ENSG00000256361, ENSG00000256371, ENSG00000256372, ENSG00000256377, ENSG00000256378, ENSG00000256379, ENSG00000256385, ENSG00000256407, ENSG00000256448, ENSG00000256464, ENSG00000256482, ENSG00000256499, ENSG00000256500, ENSG00000256502, ENSG00000256514, ENSG00000256540, ENSG00000256552, ENSG00000256557, ENSG00000256566, ENSG00000256591, ENSG00000256594, ENSG00000256627,
ENSG00000256630, ENSG00000256632, ENSG00000256633, ENSG00000256637, ENSG00000256640, ENSG00000256643, ENSG00000256646, ENSG00000256650, ENSG00000256661, ENSG00000256664, ENSG00000256667, ENSG00000256678, ENSG00000256681, ENSG00000256708, ENSG00000256717, ENSG00000256720, ENSG00000256725, ENSG00000256742, ENSG00000256763, ENSG00000256769, ENSG00000256790, ENSG00000256803, ENSG00000256810, ENSG00000256817, ENSG00000256825,
ENSG00000256826, ENSG00000256827, ENSG00000256835, ENSG00000256843, ENSG00000256847, ENSG00000256851, ENSG00000256852, ENSG00000256861, ENSG00000256879, ENSG00000256902, ENSG00000256906, ENSG00000256917, ENSG00000256937, ENSG00000256943, ENSG00000256948, ENSG00000256950, ENSG00000256953, ENSG00000256966, ENSG00000256969, ENSG00000256972, ENSG00000256975, ENSG00000256982, ENSG00000256984, ENSG00000256987, ENSG00000257021,
ENSG00000257043, ENSG00000257052, ENSG00000257060, ENSG00000257062, ENSG00000257065, ENSG00000257114, ENSG00000257119, ENSG00000257126, ENSG00000257129, ENSG00000257135, ENSG00000257137, ENSG00000257139, ENSG00000257155, ENSG00000257157, ENSG00000257164, ENSG00000257169, ENSG00000257191, ENSG00000257193, ENSG00000257198, ENSG00000257221, ENSG00000257225, ENSG00000257228, ENSG00000257237, ENSG00000257246, ENSG00000257252,
ENSG00000257287, ENSG00000257296, ENSG00000257302, ENSG00000257303, ENSG00000257319, ENSG00000257327, ENSG00000257336, ENSG00000257341, ENSG00000257342, ENSG00000257343, ENSG00000257345, ENSG00000257350, ENSG00000257355, ENSG00000257359, ENSG00000257360, ENSG00000257376, ENSG00000257379, ENSG00000257384, ENSG00000257389, ENSG00000257390, ENSG00000257402, ENSG00000257403, ENSG00000257407, ENSG00000257426, ENSG00000257433,
ENSG00000257444, ENSG00000257464, ENSG00000257476, ENSG00000257477, ENSG00000257488, ENSG00000257489, ENSG00000257497, ENSG00000257503, ENSG00000257512, ENSG00000257514, ENSG00000257523, ENSG00000257526, ENSG00000257539, ENSG00000257545, ENSG00000257558, ENSG00000257564, ENSG00000257569, ENSG00000257580, ENSG00000257582, ENSG00000257599, ENSG00000257611, ENSG00000257624, ENSG00000257643, ENSG00000257645, ENSG00000257648,
ENSG00000257649, ENSG00000257657, ENSG00000257666, ENSG00000257668, ENSG00000257680, ENSG00000257681, ENSG00000257718, ENSG00000257725, ENSG00000257730, ENSG00000257763, ENSG00000257767, ENSG00000257800, ENSG00000257808, ENSG00000257818, ENSG00000257820, ENSG00000257823, ENSG00000257830, ENSG00000257835, ENSG00000257839, ENSG00000257844, ENSG00000257878, ENSG00000257883, ENSG00000257894, ENSG00000257896, ENSG00000257897,
ENSG00000257905, ENSG00000257906, ENSG00000257915, ENSG00000257920, ENSG00000257921, ENSG00000257924, ENSG00000257935, ENSG00000257951, ENSG00000257953, ENSG00000257954, ENSG00000257966, ENSG00000257976, ENSG00000257986, ENSG00000257989, ENSG00000258010, ENSG00000258012, ENSG00000258017, ENSG00000258018, ENSG00000258026, ENSG00000258033, ENSG00000258036, ENSG00000258044, ENSG00000258048, ENSG00000258051, ENSG00000258071,
ENSG00000258073, ENSG00000258077, ENSG00000258080, ENSG00000258082, ENSG00000258086, ENSG00000258101, ENSG00000258104, ENSG00000258111, ENSG00000258114, ENSG00000258128, ENSG00000258130, ENSG00000258142, ENSG00000258148, ENSG00000258153, ENSG00000258159, ENSG00000258168, ENSG00000258175, ENSG00000258179, ENSG00000258184, ENSG00000258186, ENSG00000258193, ENSG00000258197, ENSG00000258212, ENSG00000258215, ENSG00000258224,
ENSG00000258230, ENSG00000258253, ENSG00000258256, ENSG00000258271, ENSG00000258273, ENSG00000258285, ENSG00000258290, ENSG00000258311, ENSG00000258316, ENSG00000258325, ENSG00000258352, ENSG00000258357, ENSG00000258368, ENSG00000258373, ENSG00000258375, ENSG00000258376, ENSG00000258380, ENSG00000258381, ENSG00000258384, ENSG00000258399, ENSG00000258401, ENSG00000258402, ENSG00000258404, ENSG00000258408, ENSG00000258411,
ENSG00000258417, ENSG00000258427, ENSG00000258440, ENSG00000258445, ENSG00000258446, ENSG00000258457, ENSG00000258461, ENSG00000258462, ENSG00000258463, ENSG00000258465, ENSG00000258466, ENSG00000258469, ENSG00000258474, ENSG00000258476, ENSG00000258482, ENSG00000258487, ENSG00000258500, ENSG00000258503, ENSG00000258504, ENSG00000258511, ENSG00000258519, ENSG00000258524, ENSG00000258529, ENSG00000258535, ENSG00000258539,
ENSG00000258540, ENSG00000258541, ENSG00000258556, ENSG00000258560, ENSG00000258565, ENSG00000258568, ENSG00000258569, ENSG00000258570, ENSG00000258571, ENSG00000258577, ENSG00000258581, ENSG00000258590, ENSG00000258591, ENSG00000258592, ENSG00000258599, ENSG00000258608, ENSG00000258611, ENSG00000258620, ENSG00000258623, ENSG00000258627, ENSG00000258629, ENSG00000258633, ENSG00000258636, ENSG00000258645, ENSG00000258647,
ENSG00000258648, ENSG00000258650, ENSG00000258653, ENSG00000258655, ENSG00000258656, ENSG00000258657, ENSG00000258658, ENSG00000258665, ENSG00000258668, ENSG00000258674, ENSG00000258675, ENSG00000258677, ENSG00000258685, ENSG00000258689, ENSG00000258690, ENSG00000258691, ENSG00000258694, ENSG00000258704, ENSG00000258718, ENSG00000258728, ENSG00000258732, ENSG00000258737, ENSG00000258740, ENSG00000258743, ENSG00000258748,
ENSG00000258752, ENSG00000258754, ENSG00000258759, ENSG00000258764, ENSG00000258776, ENSG00000258777, ENSG00000258778, ENSG00000258782, ENSG00000258785, ENSG00000258790, ENSG00000258793, ENSG00000258802, ENSG00000258805, ENSG00000258810, ENSG00000258813, ENSG00000258825, ENSG00000258826, ENSG00000258829, ENSG00000258830, ENSG00000258851, ENSG00000258856, ENSG00000258863, ENSG00000258864, ENSG00000258870, ENSG00000258881,
ENSG00000258887, ENSG00000258893, ENSG00000258897, ENSG00000258900, ENSG00000258924, ENSG00000258930, ENSG00000258934, ENSG00000258941, ENSG00000258944, ENSG00000258948, ENSG00000258955, ENSG00000258957, ENSG00000258959, ENSG00000258963, ENSG00000258964, ENSG00000258965, ENSG00000258967, ENSG00000258968, ENSG00000258982, ENSG00000258983, ENSG00000258989, ENSG00000258999, ENSG00000259003, ENSG00000259010, ENSG00000259013,
ENSG00000259019, ENSG00000259022, ENSG00000259035, ENSG00000259039, ENSG00000259047, ENSG00000259050, ENSG00000259051, ENSG00000259053, ENSG00000259054, ENSG00000259059, ENSG00000259060, ENSG00000259066, ENSG00000259068, ENSG00000259078, ENSG00000259079, ENSG00000259080, ENSG00000259084, ENSG00000259088, ENSG00000259093, ENSG00000259094, ENSG00000259096, ENSG00000259099, ENSG00000259100, ENSG00000259106, ENSG00000259109,
ENSG00000259115, ENSG00000259121, ENSG00000259130, ENSG00000259132, ENSG00000259144, ENSG00000259155, ENSG00000259157, ENSG00000259160, ENSG00000259161, ENSG00000259162, ENSG00000259164, ENSG00000259171, ENSG00000259179, ENSG00000259180, ENSG00000259191, ENSG00000259195, ENSG00000259196, ENSG00000259201, ENSG00000259205, ENSG00000259215, ENSG00000259227, ENSG00000259228, ENSG00000259235, ENSG00000259238, ENSG00000259239,
ENSG00000259241, ENSG00000259242, ENSG00000259251, ENSG00000259265, ENSG00000259269, ENSG00000259273, ENSG00000259280, ENSG00000259285, ENSG00000259288, ENSG00000259300, ENSG00000259304, ENSG00000259308, ENSG00000259315, ENSG00000259316, ENSG00000259319, ENSG00000259337, ENSG00000259338, ENSG00000259339, ENSG00000259342, ENSG00000259347, ENSG00000259348, ENSG00000259349, ENSG00000259350, ENSG00000259353, ENSG00000259354,
ENSG00000259357, ENSG00000259363, ENSG00000259370, ENSG00000259372, ENSG00000259374, ENSG00000259375, ENSG00000259380, ENSG00000259389, ENSG00000259405, ENSG00000259409, ENSG00000259416, ENSG00000259418, ENSG00000259421, ENSG00000259424, ENSG00000259425, ENSG00000259430, ENSG00000259433, ENSG00000259440, ENSG00000259441, ENSG00000259450, ENSG00000259457, ENSG00000259459, ENSG00000259464, ENSG00000259466, ENSG00000259467,
ENSG00000259474, ENSG00000259475, ENSG00000259493, ENSG00000259496, ENSG00000259498, ENSG00000259515, ENSG00000259521, ENSG00000259522, ENSG00000259529, ENSG00000259532, ENSG00000259544, ENSG00000259545, ENSG00000259550, ENSG00000259555, ENSG00000259558, ENSG00000259560, ENSG00000259562, ENSG00000259564, ENSG00000259572, ENSG00000259573, ENSG00000259577, ENSG00000259579, ENSG00000259580, ENSG00000259585, ENSG00000259589,
ENSG00000259591, ENSG00000259593, ENSG00000259595, ENSG00000259602, ENSG00000259615, ENSG00000259619, ENSG00000259621, ENSG00000259630, ENSG00000259632, ENSG00000259635, ENSG00000259637, ENSG00000259641, ENSG00000259642, ENSG00000259652, ENSG00000259655, ENSG00000259664, ENSG00000259669, ENSG00000259675, ENSG00000259677, ENSG00000259685, ENSG00000259687, ENSG00000259691, ENSG00000259699, ENSG00000259700, ENSG00000259703,
ENSG00000259709, ENSG00000259712, ENSG00000259717, ENSG00000259720, ENSG00000259725, ENSG00000259734, ENSG00000259738, ENSG00000259742, ENSG00000259747, ENSG00000259750, ENSG00000259752, ENSG00000259753, ENSG00000259763, ENSG00000259775, ENSG00000259781, ENSG00000259784, ENSG00000259788, ENSG00000259799, ENSG00000259815, ENSG00000259821, ENSG00000259826, ENSG00000259827, ENSG00000259838, ENSG00000259843, ENSG00000259846,
ENSG00000259863, ENSG00000259867, ENSG00000259874, ENSG00000259898, ENSG00000259899, ENSG00000259905, ENSG00000259918, ENSG00000259923, ENSG00000259924, ENSG00000259925, ENSG00000259943, ENSG00000259950, ENSG00000259953, ENSG00000259962, ENSG00000259983, ENSG00000259984, ENSG00000259992, ENSG00000260000, ENSG00000260005, ENSG00000260007, ENSG00000260010, ENSG00000260012, ENSG00000260018, ENSG00000260031, ENSG00000260037,
ENSG00000260057, ENSG00000260081, ENSG00000260087, ENSG00000260093, ENSG00000260101, ENSG00000260103, ENSG00000260104, ENSG00000260109, ENSG00000260113, ENSG00000260123, ENSG00000260148, ENSG00000260156, ENSG00000260159, ENSG00000260170, ENSG00000260173, ENSG00000260186, ENSG00000260209, ENSG00000260212, ENSG00000260213, ENSG00000260219, ENSG00000260223, ENSG00000260232, ENSG00000260233, ENSG00000260234, ENSG00000260249,
ENSG00000260255, ENSG00000260265, ENSG00000260269, ENSG00000260271, ENSG00000260274, ENSG00000260275, ENSG00000260281, ENSG00000260282, ENSG00000260285, ENSG00000260290, ENSG00000260302, ENSG00000260317, ENSG00000260318, ENSG00000260328, ENSG00000260338, ENSG00000260342, ENSG00000260347, ENSG00000260352, ENSG00000260371, ENSG00000260395, ENSG00000260403, ENSG00000260404, ENSG00000260405, ENSG00000260411, ENSG00000260413,
ENSG00000260420, ENSG00000260430, ENSG00000260441, ENSG00000260455, ENSG00000260459, ENSG00000260469, ENSG00000260472, ENSG00000260475, ENSG00000260479, ENSG00000260493, ENSG00000260498, ENSG00000260518, ENSG00000260519, ENSG00000260526, ENSG00000260537, ENSG00000260545, ENSG00000260549, ENSG00000260565, ENSG00000260571, ENSG00000260572, ENSG00000260576, ENSG00000260608, ENSG00000260618, ENSG00000260622, ENSG00000260624,
ENSG00000260641, ENSG00000260650, ENSG00000260657, ENSG00000260658, ENSG00000260664, ENSG00000260669, ENSG00000260674, ENSG00000260678, ENSG00000260685, ENSG00000260688, ENSG00000260702, ENSG00000260706, ENSG00000260714, ENSG00000260724, ENSG00000260726, ENSG00000260729, ENSG00000260735, ENSG00000260742, ENSG00000260747, ENSG00000260764, ENSG00000260774, ENSG00000260776, ENSG00000260778, ENSG00000260782, ENSG00000260795,
ENSG00000260797, ENSG00000260803, ENSG00000260806, ENSG00000260812, ENSG00000260828, ENSG00000260836, ENSG00000260837, ENSG00000260846, ENSG00000260848, ENSG00000260851, ENSG00000260860, ENSG00000260861, ENSG00000260870, ENSG00000260874, ENSG00000260877, ENSG00000260887, ENSG00000260892, ENSG00000260899, ENSG00000260905, ENSG00000260908, ENSG00000260909, ENSG00000260914, ENSG00000260923, ENSG00000260924, ENSG00000260927,
ENSG00000260976, ENSG00000260984, ENSG00000260991, ENSG00000260992, ENSG00000261002, ENSG00000261029, ENSG00000261039, ENSG00000261054, ENSG00000261056, ENSG00000261067, ENSG00000261071, ENSG00000261072, ENSG00000261080, ENSG00000261084, ENSG00000261092, ENSG00000261102, ENSG00000261130, ENSG00000261144, ENSG00000261147, ENSG00000261190, ENSG00000261202, ENSG00000261208, ENSG00000261215, ENSG00000261220, ENSG00000261226,
ENSG00000261227, ENSG00000261234, ENSG00000261235, ENSG00000261239, ENSG00000261242, ENSG00000261245, ENSG00000261265, ENSG00000261278, ENSG00000261289, ENSG00000261295, ENSG00000261303, ENSG00000261304, ENSG00000261313, ENSG00000261316, ENSG00000261317, ENSG00000261319, ENSG00000261326, ENSG00000261332, ENSG00000261348, ENSG00000261349, ENSG00000261353, ENSG00000261356, ENSG00000261395, ENSG00000261416, ENSG00000261420,
ENSG00000261423, ENSG00000261424, ENSG00000261427, ENSG00000261431, ENSG00000261437, ENSG00000261439, ENSG00000261442, ENSG00000261448, ENSG00000261453, ENSG00000261458, ENSG00000261459, ENSG00000261471, ENSG00000261472, ENSG00000261485, ENSG00000261487, ENSG00000261496, ENSG00000261522, ENSG00000261553, ENSG00000261575, ENSG00000261582, ENSG00000261595, ENSG00000261604, ENSG00000261606, ENSG00000261608, ENSG00000261611,
ENSG00000261614, ENSG00000261617, ENSG00000261618, ENSG00000261620, ENSG00000261645, ENSG00000261680, ENSG00000261714, ENSG00000261717, ENSG00000261725, ENSG00000261730, ENSG00000261761, ENSG00000261778, ENSG00000261782, ENSG00000261804, ENSG00000261810, ENSG00000261821, ENSG00000261823, ENSG00000261831, ENSG00000261832, ENSG00000261864, ENSG00000261882, ENSG00000261884, ENSG00000261886, ENSG00000261965, ENSG00000261970,
ENSG00000262000, ENSG00000262001, ENSG00000262008, ENSG00000262031, ENSG00000262048, ENSG00000262067, ENSG00000262097, ENSG00000262099, ENSG00000262120, ENSG00000262141, ENSG00000262222, ENSG00000262235, ENSG00000262262, ENSG00000262294, ENSG00000262304, ENSG00000262316, ENSG00000262352, ENSG00000262400, ENSG00000262402, ENSG00000262420, ENSG00000262434, ENSG00000262445, ENSG00000262470, ENSG00000262481, ENSG00000262492,
ENSG00000262495, ENSG00000262519, ENSG00000262526, ENSG00000262539, ENSG00000262560, ENSG00000262583, ENSG00000262587, ENSG00000262619, ENSG00000262633, ENSG00000262636, ENSG00000262651, ENSG00000262660, ENSG00000262678, ENSG00000262691, ENSG00000262703, ENSG00000262708, ENSG00000262728, ENSG00000262772, ENSG00000262777, ENSG00000262791, ENSG00000262801, ENSG00000262810, ENSG00000262831, ENSG00000262870, ENSG00000262879,
ENSG00000262880, ENSG00000262903, ENSG00000262953, ENSG00000262962, ENSG00000263013, ENSG00000263020, ENSG00000263045, ENSG00000263063, ENSG00000263096, ENSG00000263125, ENSG00000263146, ENSG00000263154, ENSG00000263199, ENSG00000263212, ENSG00000263237, ENSG00000263293, ENSG00000263307, ENSG00000263326, ENSG00000263343, ENSG00000263345, ENSG00000263366, ENSG00000263369, ENSG00000263370, ENSG00000263405, ENSG00000263435,
ENSG00000263450, ENSG00000263453, ENSG00000263482, ENSG00000263503, ENSG00000263505, ENSG00000263551, ENSG00000263585, ENSG00000263620, ENSG00000263627, ENSG00000263648, ENSG00000263682, ENSG00000263684, ENSG00000263709, ENSG00000263748, ENSG00000263781, ENSG00000263787, ENSG00000263788, ENSG00000263798, ENSG00000263809, ENSG00000263862, ENSG00000263873, ENSG00000263884, ENSG00000263917, ENSG00000263934, ENSG00000263958,
ENSG00000263963, ENSG00000264000, ENSG00000264029, ENSG00000264031, ENSG00000264057, ENSG00000264058, ENSG00000264066, ENSG00000264070, ENSG00000264093, ENSG00000264116, ENSG00000264138, ENSG00000264148, ENSG00000264164, ENSG00000264174, ENSG00000264176, ENSG00000264186, ENSG00000264187, ENSG00000264189, ENSG00000264193, ENSG00000264216, ENSG00000264245, ENSG00000264246, ENSG00000264281, ENSG00000264289, ENSG00000264296,
ENSG00000264300, ENSG00000264324, ENSG00000264340, ENSG00000264341, ENSG00000264345, ENSG00000264350, ENSG00000264373, ENSG00000264388, ENSG00000264404, ENSG00000264431, ENSG00000264435, ENSG00000264443, ENSG00000264444, ENSG00000264458, ENSG00000264488, ENSG00000264527, ENSG00000264538, ENSG00000264545, ENSG00000264564, ENSG00000264575, ENSG00000264589, ENSG00000264617, ENSG00000264630, ENSG00000264655, ENSG00000264659,
ENSG00000264668, ENSG00000264697, ENSG00000264714, ENSG00000264772, ENSG00000264775, ENSG00000264813, ENSG00000264834, ENSG00000264845, ENSG00000264860, ENSG00000264874, ENSG00000264876, ENSG00000264914, ENSG00000264920, ENSG00000264943, ENSG00000264970, ENSG00000264971, ENSG00000265008, ENSG00000265028, ENSG00000265099, ENSG00000265118, ENSG00000265126, ENSG00000265136, ENSG00000265179, ENSG00000265257, ENSG00000265293,
ENSG00000265313, ENSG00000265316, ENSG00000265342, ENSG00000265352, ENSG00000265401, ENSG00000265428, ENSG00000265451, ENSG00000265453, ENSG00000265460, ENSG00000265469, ENSG00000265472, ENSG00000265574, ENSG00000265614, ENSG00000265690, ENSG00000265698, ENSG00000265743, ENSG00000265746, ENSG00000265794, ENSG00000265798, ENSG00000265799, ENSG00000265815, ENSG00000265818, ENSG00000265833, ENSG00000265853, ENSG00000265888,
ENSG00000265916, ENSG00000265982, ENSG00000266003, ENSG00000266013, ENSG00000266036, ENSG00000266050, ENSG00000266086, ENSG00000266101, ENSG00000266120, ENSG00000266149, ENSG00000266153, ENSG00000266179, ENSG00000266184, ENSG00000266190, ENSG00000266202, ENSG00000266227, ENSG00000266256, ENSG00000266304, ENSG00000266356, ENSG00000266364, ENSG00000266373, ENSG00000266397, ENSG00000266441, ENSG00000266445, ENSG00000266473,
ENSG00000266486, ENSG00000266501, ENSG00000266520, ENSG00000266561, ENSG00000266575, ENSG00000266604, ENSG00000266707, ENSG00000266708, ENSG00000266718, ENSG00000266771, ENSG00000266774, ENSG00000266786, ENSG00000266794, ENSG00000266806, ENSG00000266820, ENSG00000266824, ENSG00000266844, ENSG00000266865, ENSG00000266885, ENSG00000266891, ENSG00000266904, ENSG00000266907, ENSG00000266913, ENSG00000266923, ENSG00000266929,
ENSG00000266932, ENSG00000266933, ENSG00000266943, ENSG00000266950, ENSG00000266953, ENSG00000266954, ENSG00000266955, ENSG00000266959, ENSG00000266960, ENSG00000266969, ENSG00000266973, ENSG00000266978, ENSG00000266981, ENSG00000266984, ENSG00000266988, ENSG00000266989, ENSG00000266995, ENSG00000266997, ENSG00000267001, ENSG00000267002, ENSG00000267022, ENSG00000267036, ENSG00000267046, ENSG00000267047, ENSG00000267059,
ENSG00000267082, ENSG00000267088, ENSG00000267097, ENSG00000267099, ENSG00000267102, ENSG00000267110, ENSG00000267112, ENSG00000267113, ENSG00000267120, ENSG00000267121, ENSG00000267125, ENSG00000267129, ENSG00000267135, ENSG00000267140, ENSG00000267144, ENSG00000267146, ENSG00000267148, ENSG00000267154, ENSG00000267156, ENSG00000267162, ENSG00000267166, ENSG00000267168, ENSG00000267170, ENSG00000267173, ENSG00000267174,
ENSG00000267179, ENSG00000267182, ENSG00000267184, ENSG00000267185, ENSG00000267187, ENSG00000267188, ENSG00000267191, ENSG00000267199, ENSG00000267209, ENSG00000267228, ENSG00000267239, ENSG00000267241, ENSG00000267245, ENSG00000267261, ENSG00000267264, ENSG00000267265, ENSG00000267268, ENSG00000267278, ENSG00000267280, ENSG00000267282, ENSG00000267287, ENSG00000267292, ENSG00000267299, ENSG00000267303, ENSG00000267312,
ENSG00000267314, ENSG00000267315, ENSG00000267317, ENSG00000267318, ENSG00000267321, ENSG00000267322, ENSG00000267324, ENSG00000267325, ENSG00000267334, ENSG00000267335, ENSG00000267336, ENSG00000267337, ENSG00000267340, ENSG00000267346, ENSG00000267348, ENSG00000267352, ENSG00000267355, ENSG00000267360, ENSG00000267370, ENSG00000267375, ENSG00000267376, ENSG00000267383, ENSG00000267385, ENSG00000267395, ENSG00000267396,
ENSG00000267400, ENSG00000267402, ENSG00000267416, ENSG00000267417, ENSG00000267418, ENSG00000267422, ENSG00000267426, ENSG00000267432, ENSG00000267441, ENSG00000267446, ENSG00000267452, ENSG00000267472, ENSG00000267475, ENSG00000267477, ENSG00000267480, ENSG00000267484, ENSG00000267487, ENSG00000267500, ENSG00000267506, ENSG00000267507, ENSG00000267512, ENSG00000267517, ENSG00000267518, ENSG00000267519, ENSG00000267526,
ENSG00000267530, ENSG00000267532, ENSG00000267552, ENSG00000267554, ENSG00000267561, ENSG00000267570, ENSG00000267581, ENSG00000267582, ENSG00000267583, ENSG00000267587, ENSG00000267590, ENSG00000267594, ENSG00000267595, ENSG00000267597, ENSG00000267598, ENSG00000267599, ENSG00000267604, ENSG00000267609, ENSG00000267618, ENSG00000267623, ENSG00000267624, ENSG00000267634, ENSG00000267640, ENSG00000267642, ENSG00000267652,
ENSG00000267653, ENSG00000267654, ENSG00000267656, ENSG00000267658, ENSG00000267661, ENSG00000267662, ENSG00000267676, ENSG00000267685, ENSG00000267689, ENSG00000267691, ENSG00000267699, ENSG00000267708, ENSG00000267712, ENSG00000267713, ENSG00000267717, ENSG00000267733, ENSG00000267736, ENSG00000267737, ENSG00000267740, ENSG00000267741, ENSG00000267744, ENSG00000267745, ENSG00000267748, ENSG00000267750, ENSG00000267751,
ENSG00000267760, ENSG00000267764, ENSG00000267765, ENSG00000267767, ENSG00000267771, ENSG00000267775, ENSG00000267778, ENSG00000267779, ENSG00000267786, ENSG00000267797, ENSG00000267800, ENSG00000267827, ENSG00000267852, ENSG00000267858, ENSG00000267874, ENSG00000267881, ENSG00000267895, ENSG00000267905, ENSG00000267920, ENSG00000267938, ENSG00000267952, ENSG00000267980, ENSG00000267986, ENSG00000267990, ENSG00000268015,
ENSG00000268053, ENSG00000268061, ENSG00000268067, ENSG00000268080, ENSG00000268088, ENSG00000268100, ENSG00000268105, ENSG00000268107, ENSG00000268133, ENSG00000268153, ENSG00000268157, ENSG00000268163, ENSG00000268173, ENSG00000268186, ENSG00000268193, ENSG00000268222, ENSG00000268230, ENSG00000268243, ENSG00000268266, ENSG00000268267, ENSG00000268279, ENSG00000268282, ENSG00000268295, ENSG00000268326, ENSG00000268336,
ENSG00000268361, ENSG00000268364, ENSG00000268400, ENSG00000268401, ENSG00000268407, ENSG00000268434, ENSG00000268465, ENSG00000268505, ENSG00000268510, ENSG00000268518, ENSG00000268533, ENSG00000268560, ENSG00000268580, ENSG00000268581, ENSG00000268589, ENSG00000268595, ENSG00000268614, ENSG00000268620, ENSG00000268643, ENSG00000268711, ENSG00000268729, ENSG00000268742, ENSG00000268744, ENSG00000268750, ENSG00000268751,
ENSG00000268754, ENSG00000268758, ENSG00000268784, ENSG00000268790, ENSG00000268797, ENSG00000268804, ENSG00000268839, ENSG00000268847, ENSG00000268849, ENSG00000268858, ENSG00000268869, ENSG00000268870, ENSG00000268879, ENSG00000268889, ENSG00000268957, ENSG00000268975, ENSG00000268995, ENSG00000268997, ENSG00000269019, ENSG00000269021, ENSG00000269026, ENSG00000269028, ENSG00000269032, ENSG00000269038, ENSG00000269054,
ENSG00000269082, ENSG00000269095, ENSG00000269107, ENSG00000269110, ENSG00000269119, ENSG00000269130, ENSG00000269139, ENSG00000269145, ENSG00000269148, ENSG00000269172, ENSG00000269179, ENSG00000269181, ENSG00000269188, ENSG00000269242, ENSG00000269243, ENSG00000269303, ENSG00000269307, ENSG00000269321, ENSG00000269352, ENSG00000269354, ENSG00000269385, ENSG00000269388, ENSG00000269403, ENSG00000269458, ENSG00000269473
